Organism: Canis lupus familiaris
Source: Gene Ontology annotations
Aspect: biological process
Evidence codes: IBA biological aspect of ancestor

Genes annotated directly (1):
- CSK (C-terminal Src kinase): involved in, IBA

Further genes annotated to more specific terms (3):
- APPL1 (adaptor protein, phosphotyrosine interacting with PH domain and leucine zipper 1)
- APPL2 (adaptor protein, phosphotyrosine interacting with PH domain and leucine zipper 2)
- PTPRC (protein tyrosine phosphatase receptor type C)

GO term: regulation of Fc receptor mediated stimulatory signaling pathway
Any process that modulates the rate, frequency or extent of the Fc receptor mediated stimulatory signaling pathway..
Identifier: GO:0060368
Synonyms: regulation of Fc receptor mediated stimulatory signalling pathway
Parent terms: is a regulation of signal transduction; is a regulation of immune response
Regulates: regulates Fc receptor mediated stimulatory signaling pathway
Child terms with annotated genes: positive regulation of Fc receptor mediated stimulatory signaling pathway (2); negative regulation of Fc-gamma receptor signaling pathway involved in phagocytosis (1)
